Organism: Homo sapiens
Source: miEAA, miRTarBase mature

microRNAs (24):
- hsa-miR-4638-5p
- hsa-miR-215-3p
- hsa-miR-6741-3p
- hsa-miR-3652
- hsa-miR-6890-3p
- hsa-miR-5698
- hsa-miR-122-5p
- hsa-miR-124-3p
- hsa-miR-6778-3p
- hsa-miR-504-3p
- hsa-miR-6773-3p
- hsa-miR-4284
- hsa-miR-1304-3p
- hsa-miR-1307-3p
- hsa-miR-6499-3p
- hsa-miR-500b-3p
- hsa-miR-143-5p
- hsa-miR-1281
- hsa-miR-3135b
- hsa-miR-4772-3p
- hsa-miR-4430
- hsa-miR-6879-3p
- hsa-miR-5693
- hsa-miR-6722-5p

microRNA set: RHBDL2
